# ARID3A (AT-rich interaction domain 3A)

Organism: Homo sapiens
Source: ChEA3 tissue library, circulatory
Content: genes co-expressed with the factor in samples of this tissue

Co-expressed genes (300):
SLC60A2P1 RP11-354K4.1 AC006509.7 PDZD7 BICDL2 APOOL ABC13-47656900H15.1 SIX3 SLC25A48 RPS13P2 RP13-93L13.2 EEF1A1P31 UBTFL9 ZNF99 ANKRD36BP1 HNF4A DCD SLITRK2 GJD2 PPM1N CTD-2369P2.10 AMER3 RP11-113I24.1 HMGN2P17 WDR36
ZDHHC8BP RPS3AP46 TBXA2R NOG ARHGEF26 FAM124A RP1-190J20.2 TTLL2 KB-1980E6.2 RP5-928E24.4 TTC39C UNGP1 ZNF688 MYO3B PDGFA GBP1P1 AC013474.4 ADH6 PCDHA5 LIN52 PLD5 BTN3A2 SLC35F1 MIX23 RP1-296G17.3
RP11-154D6.2 CRB1 RP11-492D6.3 NKX3-1 LYPD4 Z97634.3 MIXL1 PCNX2 PCDHB1 GCM1 OR9Q1 KCNG4 AC073055.2 DCAKD GRIN2A MARCHF6 TTC22 ADD2 OR7E162P GRM3 PRRT2 CNEP1R1 CIROZ CELF5 AC002429.5
LRTM1 RIC8B LLNLF-187D8.1 NEK8 RP11-629F19.1 ARX HTATSF1P1 CNOT9 CNDP1 GGT6 ELAVL3 RP11-15G8.1 IQCN PPIL6 TBX6 ITPRIPL1 LRRC4C SULT1A1 EIF5AP2 UBTFL11 ZNF280B NUTF2 SCYL3 KLHL35 RPL23AP87
ARF6 SLC7A9 SYT12 OR51E2 PER2 STK31 GPR157 MTHFD2P1 HOMER2 METTL2A ANKS1B SENP7 IFNL3P1 AC091493.1 CRIPT CHST5 AC004386.4 DLX6 RIPPLY3 THRB RP11-480I12.9 NMD3 ASIC2 FFAR2 RP11-365F18.3
MEFV RAD52 TBR1 SLC17A8 PNPLA1 CACNA1E AC013470.8 CNOT7 KLHDC7A FZD5 SPATA17 PGBD5 RP11-209M4.1 CCNB3P1 PATJ PLAG1 CTC-479C5.12 KAT7 CICP27 RP11-617J18.1 NCR1 ASB8 SLC25A45 TAT ABC7-42418200C9.1
G6PC2 POTEI CFAP157 RP11-358L22.2 TCF24 PHACTR3 POU2F3 DCLRE1C FAM76A RP11-401N16.2 ADAM29 UPK3BL1 RP11-451G4.2 OPRK1 BAP1 LYPD5 LDLRAD1 LCMT2 CAPN12 ARHGAP44 FAM110D CTSW SYT14 FUT2BP SLC3A1
ZNF114 AFMID DPP6 FAR2P1 SLC4A1 CNR2 TDRD12 ZC3HAV1 PAQR7 WNT3 PAN3 RP11-24B13.2 CTD-2521M24.4 AICDA SCAND3 ZNF462 ZNF2 BCDIN3D SCUBE1 IGHVII-20-3 C19orf67 KCNT1 CCT6B VDAC1P8 CPEB1
PXYLP1 AARS1P1 ABC12-47043100G14.2 ABHD17AP7 AC003958.6 AC004062.2 AC004866.1 AC005040.3 AC005042.1 AC005176.1 AC005176.3 AC005178.1 AC005626.3 AC005741.2 AC005777.3 AC005794.1 AC006070.12 AC006133.7 AC006328.1 AC006328.9 AC006335.10 AC006390.4 AC006499.9 AC007115.3 AC007322.1
AC007322.3 AC007322.5 AC007742.3 AC007967.2 AC007967.4 AC008622.1 AC008641.1 AC008984.7 AC009161.1 LINC03052 AC009237.6 AC009477.7 AC009480.4 AC009491.1 AC009892.2 AC009947.5 AC009969.1 AC010086.5 AC010141.1 AC010141.6 AC010141.8 AC010154.2 AC010518.2 AC010518.3 AC011233.2
AC011380.1 AC012005.2 AC012075.1 AC012363.1 AC013410.2 AC013442.1 AC015818.6 AC016734.1 AC018696.4 AC018880.1 AC018902.1 AC019185.3 AC022210.1 AC023274.4 AC023274.6 AC024082.3 AC026449.1 AC027124.2 AC027124.3 AC053503.2 AC055866.1 AC062016.3 AC063956.1 AC063956.2 AC068287.1
AC069499.1 AC073130.2 AC073464.6 AC078974.2 AC087499.8 AC087651.1 AC090955.5 AC091069.1 AC091304.1 AC092170.1 AC092601.1 AC092628.3 AC097463.2 AC097499.2 AC098784.1 AC103563.3 AC103563.6 AC104581.1 AC105009.1 AC106901.1 AC112719.1 AC114755.2 AC126407.1 AC127391.3 AC133104.2
